Organism: Homo sapiens
Source: DISEASES (Jensen lab), knowledge channel; confidence from 1 to 5

Genes annotated directly (2):
- SAA2 (serum amyloid A2): confidence 3, AmyCo
- SAA1 (serum amyloid A1): confidence 3, AmyCo

Genes annotated directly: confidence 5, MedlinePlus (63):
ABCB7, ABCD1, AFF2, ALAS2, AR, ARSL, ARX, ATRX, BCOR, BTK, CASK, CD40LG, CDKL5, CFTR, CLCN5, DMD, EBP, EFNB1, FGD1, FLNA, FMR1, FOXP3, GATA1, GPC3, GPC4,
GPR101, HCCS, HPRT1, IL2RG, L1CAM, LAMP2, MAGT1, MAOA, MECP2, MED12, MID1, NDP, NR0B1, NSDHL, OCRL, OFD1, PGK1, PHF8, PIGA, PLP1, PORCN, PQBP1, PRPS1, RPS6KA3, RS1,
SLC16A2, SLC35A2, SLC9A6, SMS, SPECC1L, TAF1, TAFAZZIN, TRAPPC2, UBA1, UPF3B, WAS, WDR45, XK

Further genes annotated to more specific terms (29):
- TNNT2 (troponin T2, cardiac type)
- HCN4 (hyperpolarization activated cyclic nucleotide gated potassium channel 4)
- PGM3 (phosphoglucomutase 3)
- PIK3R1 (phosphoinositide-3-kinase regulatory subunit 1)
- PIK3CD (phosphatidylinositol-4,5-bisphosphate 3-kinase catalytic subunit delta)
- FRMD7 (FERM domain containing 7)
- MYH7 (myosin heavy chain 7)
- MYBPC3 (myosin binding protein C3)
- ATP7A (ATPase copper transporting alpha)
- OTC (ornithine transcarbamylase)
- CHM (CHM Rab escort protein)
- PDHB (pyruvate dehydrogenase E1 subunit beta)
- PDP1 (pyruvate dehydrogenase phosphatase catalytic subunit 1)
- SLC6A8 (solute carrier family 6 member 8)
- LDB3 (LIM domain binding 3)
- DLAT (dihydrolipoamide S-acetyltransferase)
- PDHA1 (pyruvate dehydrogenase E1 subunit alpha 1)
- LMNA (lamin A/C)
- PRDM16 (PR/SET domain 16)
- DTNA (dystrobrevin alpha)
- ACOX1 (acyl-CoA oxidase 1)
- SCN5A (sodium voltage-gated channel alpha subunit 5)
- PNP (purine nucleoside phosphorylase)
- GLA (galactosidase alpha)
- TPM1 (tropomyosin 1)
- MIB1 (MIB E3 ubiquitin protein ligase 1)
- PDHX (pyruvate dehydrogenase complex component X)
- ACTC1 (actin alpha cardiac muscle 1)
- IDS (iduronate 2-sulfatase)

Term: X-linked monogenic disease
A monogenic disease that has material basis in mutations in genes on the X chromosome.
Identifier: DOID:0050735
Synonyms: Genetic Diseases, X Chromosome Linked; X-linked disease; X-linked genetic disease; X-linked inheritance
Parent terms: is a monogenic disease
Child terms with annotated genes: X-linked hereditary ataxia (1); X-linked dominant disease (16); X-linked recessive disease (49); VEXAS syndrome (1); primary ovarian insufficiency 1 (1); dilated cardiomyopathy 3B (1); X-linked cardiac valvular dysplasia (1); Melnick-Needles syndrome (1); congenital bilateral absence of vas deferens (1); McLeod syndrome (1); terminal osseous dysplasia (1); X-linked lissencephaly 2 (2); Fabry disease (1); androgen insensitivity syndrome (1); combined T cell and B cell immunodeficiency (5); Isolated Noncompaction of the Ventricular Myocardium (13); X-Linked Intellectual Developmental Disorders (30); ornithine carbamoyltransferase deficiency (1); Choroideremia (1)
